Organism: Rattus norvegicus
Source: Rat Genome Database disease ontology annotations
Evidence codes: ISO sequence orthology

Genes annotated directly (3):
- Gnai2 (G protein subunit alpha i2): ISO from OMIM; ISO from ClinVar PMID:25741868
- Casq2 (calsequestrin 2): ISO from ClinVar PMID:12034872
- Ryr2 (ryanodine receptor 2): ISO from ClinVar PMID:16818210

Disease: Familial Ventricular Tachycardia
Identifier: DOID:9007215
Synonyms: familial polymorphic ventricular tachycardia; polymorphic ventricular tachycardia
Parent terms: is a Ventricular Tachycardia
